GO term: negative regulation of synaptic transmission, dopaminergic
Species: Sus scrofa
Database: Gene Ontology annotations
Description: Any process that stops, prevents, or reduces the frequency, rate or extent of dopaminergic synaptic transmission, the process of communication from a neuron to another neuron across a synapse using the neurotransmitter dopamine.
Identifier: GO:0032227
Synonyms: down regulation of synaptic transmission, dopaminergic; down-regulation of synaptic transmission, dopaminergic; downregulation of synaptic transmission, dopaminergic
Parent terms: is a regulation of synaptic transmission, dopaminergic; is a negative regulation of synaptic transmission
Regulates: negatively regulates synaptic transmission, dopaminergic
Aspect: biological process
Evidence codes: IBA biological aspect of ancestor

Genes annotated directly (1):
- PMCH (pro-melanin concentrating hormone): involved in, IBA
